# Polymorphous corneal dystrophy

Organism: Homo sapiens
Source: Enrichr library DisGeNET
Set type: genes associated with a disease
Resource: https://www.disgenet.org

Genes (10):
- VSX1 (visual system homeobox 1)
- ZEB1 (zinc finger E-box binding homeobox 1)
- KRT19 (keratin 19)
- KAT14 (lysine acetyltransferase 14)
- PET117 (PET117 cytochrome c oxidase chaperone)
- COL4A3 (collagen type IV alpha 3 chain)
- SLC4A11 (solute carrier family 4 member 11)
- OVOL2 (ovo like zinc finger 2)
- COL8A2 (collagen type VIII alpha 2 chain)
- ZNF133 (zinc finger protein 133)
